Organism: Xenopus tropicalis
Source: Alliance of Genome Resources disease annotations
Evidence codes: IEA electronic annotation

Associated genes (1):
- epha2 (EPH receptor A2): implicated via orthology, IEA based on EPHA2 (Hsa), Epha2 (Mmu)

Disease: cataract 6 multiple types
A cataract that has material basis in heterozygous mutation in the EPHA2 gene on chromosome 1p36.
Identifier: DOID:0110229
Synonyms: age-cortical cataract 2; age-related cortical cataract 2; age-related cortical cataract 6; ARCC2; CTPP1; CTRCT6
Parent terms: is a autosomal dominant disease; is a cataract
